Organism: Homo sapiens
Source: Human Phenotype Ontology gene annotations (part 1 of 3)

Genes with this phenotype in their diseases (1024):
- NPHS2: nephrotic syndrome, type 2 (OMIM:600995, 7/9)
- SOX17: primary pulmonary hypertension 7 (OMIM:621248, 5/31)
- UFSP2 (UFM1 specific peptidase 2): hip dysplasia, Beukes type (OMIM:142669)
- KCNT1: autosomal dominant nocturnal frontal lobe epilepsy 5 (OMIM:615005)
- SAMD9: monosomy 7 myelodysplasia and leukemia syndrome 2 (OMIM:619041, 3/3)
- SPG21: mast syndrome (OMIM:248900)
- CDH2: Attention Deficit-Hyperactivity Disorder 8 (OMIM:619957, 3/3)
- EFL1: Shwachman-Diamond syndrome 2 (OMIM:617941, 1/6)
- DNAJB4: congenital myopathy 21 with early respiratory failure (OMIM:620326, 2/4)
- KRT1: epidermolytic palmoplantar keratoderma 2 (OMIM:620411, 3/3); keratosis palmoplantaris striata 3 (OMIM:607654, 14/14)
- PLEKHG5: neuronopathy, distal hereditary motor, autosomal recessive 4 (OMIM:611067)
- CHRNE: congenital myasthenic syndrome 4C (OMIM:608931, 1/1)
- RIGI: Singleton-Merten syndrome 2 (OMIM:616298, 5/11)
- TECRL: catecholaminergic polymorphic ventricular tachycardia 3 (OMIM:614021, 1/3)
- ATP6AP1: immunodeficiency 47 (OMIM:300972, 1/10)
- PUS7: intellectual developmental disorder with abnormal behavior, microcephaly, and short stature (OMIM:618342, 1/3)
- INSR: hyperinsulinism due to INSR deficiency (OMIM:609968, 1/10)
- VWA8: retinitis pigmentosa 97 (OMIM:620422, 4/9)
- PITPNM3: cone-rod dystrophy 5 (OMIM:600977)
- SGSH: mucopolysaccharidosis type 3A (OMIM:252900)
- RAB28: cone-rod dystrophy 18 (OMIM:615374, 1/4)
- ATR: familial cutaneous telangiectasia and oropharyngeal predisposition cancer syndrome (OMIM:614564, 1/8)
- NUP62: familial infantile bilateral striatal necrosis (OMIM:271930)
- SLC32A1: generalized epilepsy with febrile seizures plus, type 12 (OMIM:620755, 23/23); developmental and epileptic encephalopathy 114 (OMIM:620774, 2/4)
- RHO: congenital stationary night blindness autosomal dominant 1 (OMIM:610445, 1/1); retinitis pigmentosa 4 (OMIM:613731, 2/2)
- LIPN: autosomal recessive congenital ichthyosis 8 (OMIM:613943, 7/7)
- LTBP3 (latent transforming growth factor beta binding protein 3): geleophysic dysplasia 3 (OMIM:617809, 2/3)
- SPTAN1: neuronopathy, distal hereditary motor, autosomal dominant 11 (OMIM:620528, 3/11); spastic paraplegia 91, autosomal dominant, with or without cerebellar ataxia (OMIM:620538, 4/22); DEVELOPMENTAL DELAY WITH OR WITHOUT EPILEPSY (OMIM:620540, 12/18)
- ARSK: mucopolysaccharidosis, type 10 (OMIM:619698, 4/4)
- ATRX: alpha-thalassemia/impaired intellectual development syndrome, X-linked (OMIM:301040, 1/1)
- VHL: Chuvash polycythemia (OMIM:263400, 7/8)
- WWOX: autosomal recessive spinocerebellar ataxia 12 (OMIM:614322, 3/6)
- TMEM240: spinocerebellar ataxia type 21 (OMIM:607454, 1/5)
- PDE6C: cone dystrophy 4 (OMIM:613093, 7/7)
- GATM: Fanconi renotubular syndrome 1 (OMIM:134600, 28/28)
- AFG3L2 (AFG3 like matrix AAA peptidase subunit 2): optic atrophy 12 (OMIM:618977, 5/12); spastic ataxia 5 (OMIM:614487, 1/2)
- HDAC4: neurodevelopmental disorder with central hypotonia and dysmorphic facies (OMIM:619797, 1/6)
- TMEM63B: developmental and epileptic encephalopathy 118 (OMIM:621250, 3/17)
- F13A1: thrombophilia due to thrombin defect (OMIM:188050)
- SRP54: neutropenia, severe congenital, 8, autosomal dominant (OMIM:618752, 1/3)
- PSAP: metachromatic leukodystrophy due to saposin B deficiency (OMIM:249900, 1/1)
- WFDC2: bronchiectasis and nasal polyposis (OMIM:620984, 1/9)
- SNX14: autosomal recessive spinocerebellar ataxia 20 (OMIM:616354, 18/22)
- ENPP1: hypophosphatemic rickets, autosomal recessive, 2 (OMIM:613312, 1/5); hypopigmentation-punctate palmoplantar keratoderma syndrome (OMIM:615522, 3/8)
- APTX: ataxia, early-onset, with oculomotor apraxia and hypoalbuminemia (OMIM:208920, 6/13)
- NLGN4X: autism (OMIM:209850); autism, susceptibility to, X-linked 2 (OMIM:300495)
- LTV1: inflammatory poikiloderma with hair abnormalities and acral keratoses (OMIM:620199, 3/4)
- CNGA3: achromatopsia 2 (OMIM:216900, 2/2)
- NUP133: Galloway-Mowat syndrome 8 (OMIM:618349, 3/4); nephrotic syndrome, type 18 (OMIM:618177, 1/3)
- GGCX: body skin hyperlaxity due to vitamin K-dependent coagulation factor deficiency (OMIM:610842, 1/1)
- RRAGD: hypomagnesemia 7, renal, with or without dilated cardiomyopathy (OMIM:620152, 3/9)
- PDXK: neuropathy, hereditary motor and sensory, type VIc, with optic atrophy (OMIM:618511, 1/5)
- NFIX: Malan overgrowth syndrome (OMIM:614753, 1/2)
- COL1A2 (collagen type I alpha 2 chain): combined osteogenesis imperfecta and Ehlers-Danlos syndrome 2 (OMIM:619120, 2/5)
- APOLD1: bleeding disorder, vascular-type (OMIM:620715, 4/4)
- SCNN1B: Liddle syndrome 1 (OMIM:177200, 2/3)
- AGTPBP1: neurodegeneration, childhood-onset, with cerebellar atrophy (OMIM:618276, 1/13)
- SLC34A1: Fanconi renotubular syndrome 2 (OMIM:613388, 2/2)
- MRPS7: combined oxidative phosphorylation deficiency 34 (OMIM:617872, 1/2)
- MPIG6B: thrombocytopenia, anemia, and myelofibrosis (OMIM:617441, 4/4)
- HECTD4: neurodevelopmental disorder with seizures, spasticity, and complete or partial agenesis of the corpus callosum (OMIM:620250, 3/7)
- NPC2: Niemann-Pick disease, type C2 (OMIM:607625, 2/8)
- MEFV: autosomal recessive familial Mediterranean fever (OMIM:249100); Sweet syndrome (OMIM:608068)
- LAMA2 (laminin subunit alpha 2): muscular dystrophy, limb-girdle, autosomal recessive 23 (OMIM:618138, 1/5)
- CHD2: developmental and epileptic encephalopathy 94 (OMIM:615369, 3/6)
- SOX11: intellectual developmental disorder with microcephaly and with or without ocular malformations or hypogonadotropic hypogonadism (OMIM:615866, 1/2)
- KRT74: hypotrichosis 3 (OMIM:613981, 14/14)
- CCNO: primary ciliary dyskinesia 29 (OMIM:615872)
- LIG1: immunodeficiency 96 (OMIM:619774, 3/5)
- STX1B: generalized epilepsy with febrile seizures plus, type 9 (OMIM:616172, 22/25)
- ATP5F1D: mitochondrial complex V (ATP synthase) deficiency, nuclear type 5 (OMIM:618120, 1/2)
- FGG: congenital afibrinogenemia (OMIM:202400, 4/13)
- F2: thrombophilia due to thrombin defect (OMIM:188050)
- CNKSR2: intellectual developmental disorder, X-linked, syndromic, Houge type (OMIM:301008, 2/3)
- APCDD1: hypotrichosis 1 (OMIM:605389)
- SPART: Troyer syndrome (OMIM:275900, 2/2)
- PCSK1: obesity due to prohormone convertase I deficiency (OMIM:600955, 1/1)
- CHKA: neurodevelopmental disorder with microcephaly, movement abnormalities, and seizures (OMIM:620023, 2/6)
- COL6A2: Bethlem myopathy 1B (OMIM:620725, 5/9); Myosclerosis, Autosomal Recessive (OMIM:255600, 2/2)
- SASH3: immunodeficiency 102 (OMIM:301082, 3/3)
- SNX10: autosomal recessive osteopetrosis 8 (OMIM:615085, 3/5)
- MS4A1: immunodeficiency, common variable, 5 (OMIM:613495, 1/1)
- STS: recessive X-linked ichthyosis (OMIM:308100, 3/35)
- DARS1: hypomyelination with brain stem and spinal cord involvement and leg spasticity (OMIM:615281, 1/10)
- ARHGEF9: developmental and epileptic encephalopathy, 8 (OMIM:300607, 1/2)
- IKZF2: immunodysregulation with variable immunodeficiency and autoimmunity (OMIM:621233, 1/1)
- NLRP3: Muckle-Wells syndrome (OMIM:191900); CINCA syndrome (OMIM:607115, 1/8)
- LIM2: cataract 19 multiple types (OMIM:615277, 1/11)
- FBXL4: mitochondrial DNA depletion syndrome 13 (OMIM:615471, 9/64)
- COL18A1: Knobloch syndrome 1 (OMIM:267750, 1/1)
- NFU1: hereditary spastic paraplegia 93 (OMIM:620938, 12/21); multiple mitochondrial dysfunctions syndrome 1 (OMIM:605711, 1/1)
- RACGAP1: Anemia, congenital dyserythropoietic, type IIIb, autosomal recessive (OMIM:619789, 1/1)
- RFC4: Morimoto-Ryu-Malicdan neuromuscular syndrome (OMIM:621010, 2/9)
- PURA: PURA-related severe neonatal hypotonia-seizures-encephalopathy syndrome due to a point mutation (OMIM:616158, 2/7)
- VPS37A: hereditary spastic paraplegia 53 (OMIM:614898, 3/9)
- LIG3: mitochondrial DNA depletion syndrome 20 (mngie type) (OMIM:619780, 2/7)
- BGN: X-linked spondyloepimetaphyseal dysplasia (OMIM:300106, 9/9)
- KCNA2: developmental and epileptic encephalopathy, 32 (OMIM:616366, 1/1)
- CFAP410: axial spondylometaphyseal dysplasia (OMIM:602271, 1/7); Retinal Dystrophy with or without Macular Staphyloma (OMIM:617547, 2/3)
- RHOH: epidermodysplasia verruciformis, susceptibility to, 4 (OMIM:618307, 2/2)
- IGHMBP2: Charcot-Marie-Tooth disease axonal type 2S (OMIM:616155, 8/15)
- G6PD: anemia, nonspherocytic hemolytic, due to G6PD deficiency (OMIM:300908, 7/19)
- TMPRSS3: autosomal recessive nonsyndromic hearing loss 8 (OMIM:601072)
- MAP3K20: myopathy, centronuclear, 6, with fiber-type disproportion (OMIM:617760, 5/5)
- NRIP1: congenital anomalies of kidney and urinary tract 3 (OMIM:618270, 2/7)
- WDR19: Senior-Loken syndrome 8 (OMIM:616307, 1/2); nephronophthisis 13 (OMIM:614377, 2/2)
- TRPM3: cataract 50 with or without glaucoma (OMIM:620253, 4/29)
- FANCB: Fanconi anemia complementation group B (OMIM:300514, 3/4)
- FGF14: spinocerebellar ataxia 27A (OMIM:193003)
- TRIM28: Wilms Tumor 7 (OMIM:621332, 1/5)
- MFN2: multiple symmetric lipomatosis (OMIM:151800, 1/1); Charcot-Marie-Tooth disease, axonal, autosomal recessive, type 2a2b; (OMIM:617087, 3/3); neuropathy, hereditary motor and sensory, type 6A (OMIM:601152, 8/10)
- TTN: autosomal recessive limb-girdle muscular dystrophy type 2J (OMIM:608807)
- STX11: familial hemophagocytic lymphohistiocytosis 4 (OMIM:603552, 5/14)
- MCOLN1 (mucolipin TRP cation channel 1): Lisch epithelial corneal dystrophy (OMIM:620763)
- KDELR2: osteogenesis imperfecta, type 21 (OMIM:619131, 2/5)
- SH3TC2: Charcot-Marie-Tooth disease type 4C (OMIM:601596, 2/17)
- GNE (glucosamine (UDP-N-acetyl)-2-epimerase/N-acetylmannosamine kinase): thrombocytopenia 12 with or without myopathy (OMIM:620757, 1/1)
- IL21R: cryptosporidiosis-chronic cholangitis-liver disease syndrome (OMIM:615207, 4/4)
- CIB1: epidermodysplasia verruciformis, susceptibility to, 3 (OMIM:618267, 16/23)
- BDP1: hearing loss, autosomal recessive 112 (OMIM:618257, 4/4)
- GH1: isolated growth hormone deficiency type II (OMIM:173100, 1/1)
- MYRF: encephalitis/encephalopathy, mild, with reversible myelin vacuolization (OMIM:618113, 3/9)
- SLC26A1: nephrolithiasis susceptibility caused by SLC26A1 (OMIM:167030, 1/1)
- SERPINB7: palmoplantar keratoderma, Nagashima type (OMIM:615598, 1/13)
- SGSM3: autosomal recessive intellectual developmental disorder 84 (OMIM:620401, 1/2)
- ALPK3: cardiomyopathy, familial hypertrophic 27 (OMIM:618052, 1/19)
- XPC: xeroderma pigmentosum group C (OMIM:278720, 4/4)
- CCT5: hereditary sensory and autonomic neuropathy with spastic paraplegia (OMIM:256840, 4/4)
- ATP9A (ATPase phospholipid transporting 9A): neurodevelopmental disorder with poor growth and behavioral abnormalities (OMIM:620242, 3/3)
- BRWD1: ciliary dyskinesia, primary, 51 (OMIM:620438, 3/3)
- SVIL: myofibrillar myopathy 10 (OMIM:619040, 1/4)
- APRT: adenine phosphoribosyltransferase deficiency (OMIM:614723, 1/1)
- PEX2: peroxisome biogenesis disorder 5A (Zellweger) (OMIM:614866, 1/4)
- TMEM38B: osteogenesis imperfecta type 14 (OMIM:615066, 4/11)
- GPIHBP1: hyperlipoproteinemia, type 1D (OMIM:615947, 1/1)
- IRAK4 (interleukin 1 receptor associated kinase 4): immunodeficiency 67 (OMIM:607676, 1/1)
- COL2A1: spondyloepiphyseal dysplasia Stanescu type (OMIM:616583, 2/3)
- PACSIN3: congenital myopathy 27 (OMIM:621343, 2/3)
- PEX16: peroxisome biogenesis disorder 8B (OMIM:614877, 2/4)
- CCN2: spondyloepimetaphyseal dysplasia, Li-Shao-Li type (OMIM:621099, 1/5)
- CRYM: autosomal dominant nonsyndromic hearing loss 40 (OMIM:616357, 3/3)
- NUP54: dystonia 37, early-onset, with striatal lesions (OMIM:620427, 2/3)
- COQ4 (coenzyme Q4): Spastic Ataxia 10, Autosomal Recessive (OMIM:620666, 1/7); neonatal encephalomyopathy-cardiomyopathy-respiratory distress syndrome (OMIM:616276, 1/2)
- UBA5: spinocerebellar ataxia, autosomal recessive 24 (OMIM:617133, 1/2)
- FYB1: thrombocytopenia 3 (OMIM:273900, 2/3)
- NUP85: nephrotic syndrome, type 17 (OMIM:618176, 1/4)
- DSP: cardiomyopathy, dilated, with wooly hair, keratoderma, and tooth agenesis (OMIM:615821, 1/1)
- CD19: immunodeficiency, common variable, 3 (OMIM:613493, 1/4)
- HPDL: neurodevelopmental disorder with progressive spasticity and brain white matter abnormalities (OMIM:619026, 1/12)
- TG: thyroid dyshormonogenesis 3 (OMIM:274700, 3/3)
- FRG1: facioscapulohumeral muscular dystrophy 1 (OMIM:158900)
- GHR: Laron syndrome (OMIM:262500, 1/1)
- SCAPER: intellectual developmental disorder and retinitis pigmentosa; IDDRP (OMIM:618195, 4/4)
- CEP78: cone-rod dystrophy and hearing loss 1 (OMIM:617236, 2/3)
- DEF6: immunodeficiency 87 and autoimmunity (OMIM:619573, 1/4)
- NIT1: brain small vessel disease 4 (OMIM:621313, 1/3)
- ATP2A1: Brody myopathy (OMIM:601003, 5/5)
- FOSL2: aplasia cutis-enamel dysplasia syndrome (OMIM:620789, 1/5)
- CCDC28B: Bardet-Biedl syndrome 1 (OMIM:209900, 4/9)
- POLR1A: acrofacial dysostosis Cincinnati type (OMIM:616462, 3/17)
- ERI1: Hoxha-Aliu syndrome (OMIM:620662, 1/3)
- VCP: Charcot-Marie-Tooth disease type 2Y (OMIM:616687, 1/5)
- SLC2A1: encephalopathy due to GLUT1 deficiency (OMIM:606777, 1/3)
- TUBB4A: leukodystrophy, hypomyelinating, 6 (OMIM:612438, 9/11)
- SGPL1: nephrotic syndrome 14 (OMIM:617575, 1/8)
- LACC1: juvenile arthritis due to defect in LACC1 (OMIM:618795)
- DAAM2 (dishevelled associated activator of morphogenesis 2): nephrotic syndrome, type 24 (OMIM:619263, 2/4)
- LRIT3: congenital stationary night blindness 1F (OMIM:615058, 2/2)
- RBP4: progressive retinal dystrophy due to retinol transport defect (OMIM:615147, 2/2)
- KRT83: erythrokeratodermia variabilis et progressiva 5 (OMIM:617756, 3/4)
- DZIP1L: polycystic kidney disease 5 (OMIM:617610, 4/7)
- CUBN: Imerslund-Grasbeck syndrome type 1 (OMIM:261100)
- TBC1D24: Rolandic epilepsy-paroxysmal exercise-induced dystonia-writer's cramp syndrome (OMIM:608105, 4/6)
- RNU2-2: developmental and epileptic encephalopathy 119 (OMIM:621304, 4/22)
- PUS1: myopathy, lactic acidosis, and sideroblastic anemia 1 (OMIM:600462, 1/2)
- MECP2: Rett syndrome (OMIM:312750, 1/1); autistic disorder (OMIM:300496)
- CASP2: intellectual developmental disorder, autosomal recessive 80, with variant lissencephaly (OMIM:620653, 3/3)
- EPHB2: bleeding disorder, platelet-type, 22 (OMIM:618462, 1/1)
- KCNB1: developmental and epileptic encephalopathy, 26 (OMIM:616056, 1/3)
- KCNN2: neurodevelopmental disorder with or without variable movement or behavioral abnormalities (OMIM:619725, 8/10)
- DBR1: encephalitis, acute, infection (viral)-induced, susceptibility to, 11 (OMIM:619441, 2/7)
- THAP11: Spinocerebellar Ataxia 51 (OMIM:620947, 1/5)
- G6PC1: glycogen storage disease due to glucose-6-phosphatase deficiency type IA (OMIM:232200, 2/5)
- CYP2R1: vitamin D hydroxylation-deficient rickets, type 1B (OMIM:600081, 1/1)
- ZNF808: pancreatic agenesis 3 (OMIM:620991, 1/15)
- GABRG2: developmental and epileptic encephalopathy, 74 (OMIM:618396, 3/8); febrile seizures, familial, 8 (OMIM:607681)
- RPGRIP1: cone-rod dystrophy 13 (OMIM:608194, 5/13); Leber congenital amaurosis 6 (OMIM:613826, 10/21)
- RGS9BP: prolonged electroretinal response suppression 2 (OMIM:620344, 5/5)
- PPP3CA: developmental and epileptic encephalopathy 91 (OMIM:617711, 2/6)
- CYP27B1: vitamin D-dependent rickets, type 1A (OMIM:264700, 4/4)
- MRPL39: combined oxidative phosphorylation deficiency 59 (OMIM:620646, 1/3)
- ATP5F1B: Dystonia 38, susceptibility to (OMIM:621502, 2/4)
- WAS: Wiskott-Aldrich syndrome (OMIM:301000, 1/1)
- CRPPA: autosomal recessive limb-girdle muscular dystrophy type 2U (OMIM:616052, 4/4)
- AMFR: spastic paraplegia 89, autosomal recessive (OMIM:620379, 15/20)
- RNH1 (ribonuclease/angiogenin inhibitor 1): encephalitis, acute, infection-induced, susceptibility to, 12 (OMIM:620461, 3/8)
- KDM6A: Kabuki syndrome 1 (OMIM:147920, 6/14)
- BBS2: retinitis pigmentosa 74 (OMIM:616562, 1/9)
- RCC1: infection-induced acute-onset axonal neuropathy (OMIM:621333, 1/23)
- RASGRP2 (RAS guanyl releasing protein 2): platelet-type bleeding disorder 18 (OMIM:615888, 3/3)
- F7: congenital factor VII deficiency (OMIM:227500, 1/1)
- GPR156: hearing loss, autosomal recessive 121 (OMIM:620551, 1/5)
- LPIN1: myoglobinuria, acute recurrent, autosomal recessive (OMIM:268200, 7/8)
- COPZ1 (coat protein complex I subunit zeta 1): severe congenital neutropenia 12 (OMIM:621439, 1/3)
- ATP5MC3: dystonia, early-onset, and/or spastic paraplegia (OMIM:619681, 18/40)
- RGS9: prolonged electroretinal response suppression 1 (OMIM:608415, 5/5)
- KMT2D: Kabuki syndrome 1 (OMIM:147920, 6/14)
- LNPK: neurodevelopmental disorder with epilepsy and hypoplasia of the corpus callosum (OMIM:618090, 3/3)
- TBXAS1: ghosal hematodiaphyseal dysplasia (OMIM:231095, 2/2)
- PLCG2: familial cold autoinflammatory syndrome 3 (OMIM:614468)
- KIF1A: hereditary spastic paraplegia 30B (OMIM:620607, 3/3)
- CASQ2: catecholaminergic polymorphic ventricular tachycardia 1 (OMIM:604772, 2/4); catecholaminergic polymorphic ventricular tachycardia 2 (OMIM:611938, 2/2)
- STEAP3: severe congenital hypochromic anemia with ringed sideroblasts (OMIM:615234, 1/3)
- COG3: congenital disorder of glycosylation, type IIbb (OMIM:620546, 2/4)
- MTX2: mandibuloacral dysplasia progeroid syndrome (OMIM:619127, 3/5)
- DNAJC21: bone marrow failure syndrome 3 (OMIM:617052, 1/4)
- CASK: anemia, nonspherocytic hemolytic, due to G6PD deficiency (OMIM:300908, 7/19)
- ITPR1: spinocerebellar ataxia type 29 (OMIM:117360, 9/12)
- BAG3: myofibrillar myopathy 6 (OMIM:612954, 1/3)
- RAP1B: thrombocytopenia 11 with multiple congenital anomalies and dysmorphic facies (OMIM:620654, 1/2)
- KRT5: epidermolysis bullosa simplex 1A, generalized severe (OMIM:131760, 2/4); epidermolysis bullosa simplex 2F, with mottled pigmentation (OMIM:131960, 5/14)
- ERCC6: Cockayne syndrome type 2 (OMIM:133540, 6/15); De Sanctis-Cacchione syndrome (OMIM:278800, 2/2)
- MCM6 (minichromosome maintenance complex component 6): Lactose Intolerance, Adult Type (OMIM:223100)
- ERCC4: xeroderma pigmentosum group F (OMIM:278760, 4/13)
- PPA2: sudden cardiac failure, infantile (OMIM:617222, 5/7)
- COQ8B (coenzyme Q8B): nephrotic syndrome, type 9 (OMIM:615573, 1/15)
- CACNA1B: neurodevelopmental disorder with seizures and nonepileptic hyperkinetic movements (OMIM:618497, 1/5)
- TFG: hereditary spastic paraplegia 57 (OMIM:615658, 2/2)
- PNPLA8: mitochondrial myopathy-lactic acidosis-deafness syndrome (OMIM:251950, 1/1)
- FASTKD5: (OMIM:621431, 1/3)
- TNFRSF9 (TNF receptor superfamily member 9): immunodeficiency 109 with lymphoproliferation (OMIM:620282, 1/2)
- TTLL5: cone-rod dystrophy 19 (OMIM:615860, 2/5)
- DIAPH1: autosomal dominant nonsyndromic hearing loss 1 (OMIM:124900, 3/7)
- AIRE: autoimmune polyendocrine syndrome type 1 (OMIM:240300, 39/67)
- IKBKB: immunodeficiency 15a (OMIM:618204)
- NAXE: encephalopathy, progressive, early-onset, with brain edema and/or leukoencephalopathy, 1 (OMIM:617186, 5/6)
- GTPBP3: combined oxidative phosphorylation defect type 23 (OMIM:616198, 3/11)
- MRE11: ataxia-telangiectasia-like disorder 1 (OMIM:604391, 1/2)
- KCNMA1: generalized epilepsy-paroxysmal dyskinesia syndrome (OMIM:609446, 7/13)
- TGFB1: cystic fibrosis (OMIM:219700, 1/7)
- TRAPPC6B: neurodevelopmental disorder with microcephaly, epilepsy, and brain atrophy (OMIM:617862, 4/5)
- HCN4: sick sinus syndrome 2, autosomal dominant (OMIM:163800, 1/1)
- GJC2: hereditary spastic paraplegia 44 (OMIM:613206, 1/3); lymphatic malformation 3 (OMIM:613480, 2/28)
- IDH3A: retinitis pigmentosa 90 (OMIM:619007, 1/7)
- PDK3: Charcot-Marie-Tooth disease X-linked dominant 6 (OMIM:300905, 2/5)
- TGFBI: granular corneal dystrophy type II (OMIM:607541, 1/5)
- SLC30A9: psychomotor regression-oculomotor apraxia-movement disorder-nephropathy syndrome (OMIM:617595, 3/6)
- CLRN1: Usher syndrome type 3A (OMIM:276902, 1/2)
- DNAH11 (dynein axonemal heavy chain 11): primary ciliary dyskinesia 7 (OMIM:611884, 2/2)
- SCN4A: paramyotonia congenita of Von Eulenburg (OMIM:168300, 2/2)
- COL4A1: brain small vessel disease 1 with or without ocular anomalies (OMIM:175780, 4/9)
- WARS2: parkinsonism-dystonia 3, childhood-onset (OMIM:619738, 4/8)
- CCDC134: osteogenesis imperfecta, type XXII (OMIM:619795, 1/3)
- KCNC1: progressive myoclonic epilepsy type 7 (OMIM:616187, 1/15)
- NSUN2: intellectual developmental disorder, autosomal recessive 5 (OMIM:611091, 1/1)
- LCK: severe combined immunodeficiency due to LCK deficiency (OMIM:615758, 1/1)
- TP63: ectrodactyly, ectodermal dysplasia, and cleft lip-palate syndrome 3 (OMIM:604292, 3/6)
- SETD1A: neurodevelopmental disorder with speech impairment and dysmorphic facies (OMIM:619056)
- RUNX1 (RUNX family transcription factor 1): hereditary thrombocytopenia and hematological cancer predisposition syndrome associated with RUNX1 (OMIM:601399, 1/1)
- KLC2: spastic paraplegia, optic atropy, and neuropathy (OMIM:609541, 1/18)
- SYNE1: Emery-Dreifuss muscular dystrophy 4, autosomal dominant (OMIM:612998)
- MSMO1: microcephaly-congenital cataract-psoriasiform dermatitis syndrome (OMIM:616834, 1/1)
- GBA2: hereditary spastic paraplegia 46 (OMIM:614409, 3/5)
- VEGFC: lymphatic malformation 4 (OMIM:615907, 3/3)
- IKZF1: pancytopenia due to IKZF1 mutations (OMIM:616873, 7/19)
- MERTK: retinitis pigmentosa 38 (OMIM:613862, 2/2)
- CYP3A4 (cytochrome P450 family 3 subfamily A member 4): vitamin D-dependent rickets, type 3 (OMIM:619073, 2/2)
- FMR1: fragile X syndrome (OMIM:300624)
- CACNB4: epilepsy, idiopathic generalized, susceptibility to, 9 (OMIM:607682, 2/6)
- RPS6KC1: neurodevelopmental disorder with spasticity, thin corpus callosum, and decreased brain white matter (OMIM:621460, 6/11)
- CHRNA4: autosomal dominant nocturnal frontal lobe epilepsy 1 (OMIM:600513)
- BCKDK (branched chain keto acid dehydrogenase kinase): branched-chain keto acid dehydrogenase kinase deficiency (OMIM:614923, 2/6)
- MAST3: developmental and epileptic encephalopathy 108 (OMIM:620115, 4/11)
- NCF2 (neutrophil cytosolic factor 2): granulomatous disease, chronic, autosomal recessive, cytochrome b-positive, type 2 (OMIM:233710, 3/7)
- MLPH: Griscelli syndrome type 3 (OMIM:609227, 2/2)
- NUBPL: mitochondrial complex I deficiency, nuclear type 21 (OMIM:618242, 1/1)
- DMXL2: polyendocrine-polyneuropathy syndrome (OMIM:616113, 3/3)
- EXT1: exostoses, multiple, type 1 (OMIM:133700, 8/8)
- SLC12A5: epilepsy, idiopathic generalized, susceptibility to, 14 (OMIM:616685, 1/7)
- CACNA1H: hyperaldosteronism, familial, type IV (OMIM:617027, 1/5)
- SNAPC4: neurodevelopmental disorder with motor regression, progressive spastic paraplegia, and oromotor dysfunction (OMIM:620515, 7/8)
- SPTLC2: neuropathy, hereditary sensory and autonomic, type 1C (OMIM:613640, 1/4)
- CAD: developmental and epileptic encephalopathy, 50 (OMIM:616457, 4/5)
- ATP6V0A4: renal tubular acidosis, distal, 3, with or without sensorineural hearing loss (OMIM:602722, 1/9)
- CBLIF: hereditary intrinsic factor deficiency (OMIM:261000, 1/1)
- SPG11: hereditary spastic paraplegia 11 (OMIM:604360); Charcot-Marie-Tooth disease axonal type 2X (OMIM:616668)
- HPRT1: Lesch-Nyhan syndrome (OMIM:300322, 8/23)
- UNC13D (unc-13 homolog D): familial hemophagocytic lymphohistiocytosis 3 (OMIM:608898, 1/15)
- ADAMTS19: cardiac valvular dysplasia 2 (OMIM:620067, 3/4)
- SLC13A1: hyposulfatemia with skeletal dysplasia (OMIM:621654, 1/1)
- COL27A1: Steel syndrome (OMIM:615155, 1/2)
- REST: fibromatosis, gingival, 5 (OMIM:617626, 6/8); Wilms tumor 6 (OMIM:616806, 13/18)
- GUCY2D: cone-rod dystrophy 6 (OMIM:601777)
- KDM5C: intellectual developmental disorder, X-linked, syndromic, Claes-Jensen type (OMIM:300534, 3/3)
- CACNA1I (calcium voltage-gated channel subunit alpha1 I): neurodevelopmental disorder with speech impairment and with or without seizures (OMIM:620114, 1/4)
- BRCA1: Fanconi anemia, complementation group S (OMIM:617883, 1/1)
- VPS41: spinocerebellar ataxia, autosomal recessive 29 (OMIM:619389, 4/8)
- AQP5: palmoplantar keratoderma, Bothnian type (OMIM:600231)
- CYP7B1: hereditary spastic paraplegia 5A (OMIM:270800, 3/16)
- DMD: Duchenne muscular dystrophy (OMIM:310200, 1/1)
- FLG (filaggrin): autosomal dominant ichthyosis vulgaris (OMIM:146700)
- CAPNS1: primary pulmonary hypertension 6 (OMIM:620777, 1/4)
- GPNMB (glycoprotein nmb): amyloidosis, primary localized cutaneous, 3 (OMIM:617920, 3/9)
- TPM2 (tropomyosin 2): congenital myopathy 23 (OMIM:609285, 2/7)
- SLC39A4: acrodermatitis enteropathica (OMIM:201100, 2/27)
- TGFBR2: Loeys-Dietz syndrome 2 (OMIM:610168, 1/1)
- NEFL: Charcot-Marie-Tooth disease type 2E (OMIM:607684, 1/2); Charcot-Marie-Tooth disease dominant intermediate G (OMIM:617882, 1/6); Charcot-Marie-Tooth disease type 1F (OMIM:607734, 3/9)
- MTHFR (methylenetetrahydrofolate reductase): thrombophilia due to thrombin defect (OMIM:188050)
- SLC16A1: ketoacidosis due to monocarboxylate transporter-1 deficiency (OMIM:616095, 7/9)
- ABCB7: X-linked sideroblastic anemia with ataxia (OMIM:301310, 3/6)
- BANF1: Nestor-Guillermo progeria syndrome (OMIM:614008, 4/4)
- TPRKB: Galloway-Mowat syndrome 5 (OMIM:617731, 2/2)
- PET117: mitochondrial complex IV deficiency, nuclear type 19 (OMIM:619063, 1/2)
- JAG1: Alagille syndrome due to a JAG1 point mutation (OMIM:118450, 2/4); Charcot-Marie-Tooth disease, axonal, Type 2HH (OMIM:619574, 5/8)
- ADA2 (adenosine deaminase 2): deficiency of adenosine deaminase 2 (OMIM:615688, 1/9)
- HYDIN: primary ciliary dyskinesia 5 (OMIM:608647, 2/9)
- VRK1: neuronopathy, distal hereditary motor, autosomal recessive 10 (OMIM:620542, 1/3)
- GALE: thrombocytopenia 13, syndromic (OMIM:620776, 1/5); galactose epimerase deficiency (OMIM:230350, 1/1)
- LIMS2: autosomal recessive limb-girdle muscular dystrophy type 2W (OMIM:616827)
- ARL6: Bardet-Biedl syndrome 1 (OMIM:209900, 4/9)
- CPT1A: carnitine palmitoyl transferase 1A deficiency (OMIM:255120, 1/1)
- HK1: retinitis pigmentosa 79 (OMIM:617460, 1/8)
- CD40LG: hyper-IgM syndrome type 1 (OMIM:308230, 1/1)
- UQCRH: mitochondrial complex III deficiency, nuclear type 11 (OMIM:620137, 2/2)
- IDS: mucopolysaccharidosis type 2 (OMIM:309900, 63/79)
- SFRP4: Pyle disease (OMIM:265900, 1/4)
- TIMM8A: deafness dystonia syndrome (OMIM:304700, 1/1)
- EIF2B5: leukoencephalopathy with vanishing white matter 5 (OMIM:620315, 3/4)
- GCDH: glutaryl-CoA dehydrogenase deficiency (OMIM:231670, 11/52)
- TMEM216 (transmembrane protein 216): retinitis pigmentosa 98 (OMIM:620996, 30/55)
- EXT2: seizures-scoliosis-macrocephaly syndrome (OMIM:616682, 1/4); exostoses, multiple, type 2 (OMIM:133701, 5/9)
- CYB561: orthostatic hypotension 2 (OMIM:618182, 2/4)
- TREX1: chilblain lupus 1 (OMIM:610448, 2/3)
- TRPV4: Charcot-Marie-Tooth disease axonal type 2C (OMIM:606071, 10/41); spondylometaphyseal dysplasia, Kozlowski type (OMIM:184252, 3/6)
- POC1B: cone-rod dystrophy 20 (OMIM:615973, 1/2)
- NDP: exudative vitreoretinopathy 2, X-linked (OMIM:305390, 3/4)
- KIRREL1: nephrotic syndrome, type 23 (OMIM:619201, 1/2)
- SLC9A1: Lichtenstein-Knorr syndrome (OMIM:616291, 3/3)
- PLA2G6: neurodegeneration with brain iron accumulation 2B (OMIM:610217); neurodegeneration with brain iron accumulation 2A (OMIM:256600, 6/6)
- FGF13: X-Linked Intellectual Developmental Disorder 110 (OMIM:301095, 3/3)
- ITK: lymphoproliferative syndrome 1 (OMIM:613011, 3/3)
- GAS2 (growth arrest specific 2): hearing loss, autosomal recessive 125 (OMIM:620877, 2/4)
- COQ6: familial steroid-resistant nephrotic syndrome with sensorineural deafness (OMIM:614650, 5/12)
- REEP6: retinitis pigmentosa 77 (OMIM:617304, 1/5)
- STXBP2: familial hemophagocytic lymphohistiocytosis 5 (OMIM:613101, 6/14)
- SOX18 (SRY-box transcription factor 18): hypotrichosis-lymphedema-telangiectasia syndrome (OMIM:607823, 3/5)

Phenotype: Childhood onset
Onset of disease at the age of between 1 and 5 years.
Identifier: HP:0011463
Synonyms: Symptoms begin in childhood
Parent terms: is a Pediatric onset
